Organism: Homo sapiens
Source: DGIdb

Targets (8):
- CYP1A2 (cytochrome P450 family 1 subfamily A member 2): DTC
- SMN2 (survival of motor neuron 2, centromeric): DTC
- RAPGEF4 (Rap guanine nucleotide exchange factor 4): DTC
- PTGS2 (prostaglandin-endoperoxide synthase 2): inhibitor; ChEMBL, TEND, TTD, TdgClinicalTrial
- CYP2J2 (cytochrome P450 family 2 subfamily J member 2): PharmGKB
- CYP2C9 (cytochrome P450 family 2 subfamily C member 9): PharmGKB
- PTGS1 (prostaglandin-endoperoxide synthase 1): TEND, TdgClinicalTrial
- SMN1 (survival of motor neuron 1, telomeric): DTC

Compound: NABUMETONE
